Cell type: Early digit Condensations, Bone
Species: Mus musculus
Database: CellMarker 2.0
Papers: Cell-specific alterations in Pitx32 regulatory landscape activation caused by the loss of a single enhancer. Nature communications 2021 (PMID 34903763)
Tissue: Bone
Condition: normal

Marker genes (2):
- Sox9 (SRY (sex determining region Y)-box 9): experiment (PMID 34903763)
- Hoxd13 (homeobox D13): experiment (PMID 34903763)
